Organism: Candidozyma auris
Source: Gene Ontology annotations
Aspect: molecular function
Evidence codes: IEA electronic annotation

Genes annotated directly (2):
- B9J08_001429: enables, IEA
- CJI97_001174: enables, IEA

GO term: ATP:ADP adenylyltransferase activity
Catalysis of the reaction: ADP + ATP = phosphate + P(1),P(4)-bis(5'-adenosyl)tetraphosphate.
Identifier: GO:0003877
Parent terms: is a adenylyltransferase activity
